# Vwa5a

Organism: Mus musculus
Source: miEAA, miRTarBase mature

microRNAs (5):
- mmu-miR-467f
- mmu-miR-669c-3p
- mmu-miR-466f-3p
- mmu-miR-466q
- mmu-miR-674-5p
